# mucopolysaccharidosis IVA

Organism: Rattus norvegicus
Source: Rat Genome Database disease ontology annotations
Evidence codes: ISO sequence orthology

A mucopolysaccharidosis IV characterized by intracellular accumulation of keratan sulfate and chondroitin-6-sulfate resulting in short stature, skeletal dysplasia, dental anomalies, and corneal clouding that has material basis in homozygous or compound heterozygous mutation in the GALNS gene on chromosome 16q24.3.

Genes annotated directly (1):
- Galns (galactosamine (N-acetyl)-6-sulfatase): ISO from OMIM; ISO from ClinVar PMID:10814710

Identifier: DOID:0111391
Synonyms: GALNS deficiencies; GALNS Deficiency; GALNS-RELATED CONDITION; Morquio A Disease; Morquio Syndrome A; MPS4A
Parent terms: is a autosomal recessive disease; is a mucopolysaccharidosis IV
